Factor: Ptip (PAX transcription activation domain interacting protein)
Species: Drosophila melanogaster
Database: ChIP-Atlas target genes
Method: ChIP-seq peaks within 1 kb of the transcription start site, averaged over public experiments; at most 1,000 genes are listed

Genes ranked by mean peak score (180):
ORY CG43711 SteXh:CG42398 puc His4:CG33909 His4:CG33905 His4:CG33903 His4:CG33901 His4:CG33889 His4:CG33887 His4:CG33885 His4:CG33883 His4:CG31611 His3:CG33866 His3:CG33863 His3:CG33860 His3:CG33857 His3:CG33854 His3:CG33851 His3:CG33848 His3:CG33845 His3:CG33842 His3:CG33839 His3:CG33836 His3:CG33833
His3:CG33815 His3:CG33812 His3:CG33809 His3:CG33806 His3:CG33803 His3:CG31613 His2B:CG33904 His2B:CG33898 His2B:CG33896 His2B:CG33894 His2B:CG33892 His2B:CG33890 His2B:CG33868 His2A:CG33865 His2A:CG33862 His2A:CG33850 His2A:CG33847 His2A:CG33844 His2A:CG33841 His2A:CG33838 His2A:CG33835 His2A:CG33832 His2A:CG33808 His3:CG33830 His3:CG33827
His3:CG33824 His3:CG33821 His3:CG33818 His2B:CG33910 His2B:CG33902 His2B:CG17949 His2A:CG33829 His2A:CG33826 His2A:CG33823 His2A:CG33820 His2A:CG33817 His2A:CG33814 His2A:CG31618 His1:CG33813 His1:CG31617 His2B:CG33908 His2B:CG33906 His2B:CG33900 His2B:CG33888 His2B:CG33886 His2B:CG33884 His2B:CG33882 His2B:CG33880 His2B:CG33878 His2B:CG33876
His2B:CG33874 His2B:CG33872 His2B:CG33870 Sec61alpha Daxx His1:CG33864 His1:CG33852 His1:CG33849 His1:CG33846 His1:CG33843 His1:CG33840 His1:CG33837 His1:CG33807 His1:CG33804 His1:CG33801 Pgk Bacc Muc30E CG43798 His4:CG33899 His4:CG33897 His4:CG33895 His4:CG33893 His4:CG33891 CG45766
CG45764 His4:CG33875 His4:CG33873 His4:CG33871 His4:CG33869 His2A:CG33859 His2A:CG33856 His2A:CG33853 Obp18a Kank CG45770 CG45765 Ubi-p63E His4:CG33881 His4:CG33879 His4:CG33877 ph-d His1:CG33831 His1:CG33828 His1:CG33825 His1:CG33822 His1:CG33819 His1:CG33816 His1:CG33810 sqd
CG44666 ph-p Tom Hsp70Bb siz CG32816 stwl CG3919 l(3)neo38 Calr PAN3 CG32486 CG1142 E(spl)m8-HLH hoip Pka-C1 ro lin-28 T48 CG33229 PRAS40 BobA Indy Galphai disco
insb Rbfox1 Rm62 CycA His1:CG33861 His1:CG33858 His1:CG33855 chn Df31 Myo31DF CG6094 Brd Dpit47 Adf1 unc-5 scyl E(spl)m7-HLH CG12581 Srp54k Gen kra kibra SecS Cyp6a8 Lrch
CLIP-190 kay alphaTub84B Tailor sgl
